Kinase: PRKCE (protein kinase C epsilon)
Species: Homo sapiens
Database: KEA3, PTMsigDB library
Content: substrates from PTMsigDB

Substrates (38):
ADAM17, ADAP1, ALDH2, ATF2, AURKB, BAD, CHAT, CREB1, CTNND1, FGFR1, GJA1, GLS, GNAI2, IKBKB, IQGAP1, ITGB1, KCNK3, KEAP1, KIR3DL1, KRT18, MAPT, MET, MIIP, NANOG, NREP,
OCLN, PPP1R14A, PRKCE, PRKD1, PRKD2, RAB11A, RAB5A, RPS6KB2, SLC6A2, STAT3, TICAM2, TNNI3, UGT1A7
